# single_gene_2 iModulon

Organism: Sulfolobus acidocaldarius DSM 639
Source: iModulonDB, dataset modulome
Method: independent component analysis of an RNA expression compendium
Expression variance explained: 0.31%

Member genes:
- SACI_RS11880: PIN domain nuclease

Category: Uncharacterized
